# chr2 142757715 142761323

Organism: Gallus gallus
Source: miEAA, miRBase Cluster precursor

microRNAs (2):
gga-mir-30b, gga-mir-30d
